TEAD2 (TEA domain transcription factor 2)
Homo sapiens, ChEA3 tissue library, breast

Content: genes co-expressed with the factor in samples of this tissue

Co-expressed genes (300):
MARCKSL1, FAM89B, PRR12, FBXL19, CADM4, ZNF865, LRP3, MEX3D, EFNA4, ERF, EPHB4, LZTS2, ZNF358, SIX5, TCF3, HS6ST1, RBPMS, PTOV1, CD276, STK11, SCAF1, ARVCF, FBXW5, TTYH3, DDAH2,
CTBP1, MBD6, FIZ1, SELENON, COL18A1, SAMD1, PFKL, SNRNP70, VGLL4, SSBP4, BTBD2, SLC12A7, ACTR1B, ATN1, ZNF768, PGAP6, ZBTB7B, NFIX, FAM234A, SDF4, NHSL3, FCGRT, RAI1, VWA1, CTDSP1,
OLFM2, REPIN1, WBP1, CSNK1G2, PIP5K1C, NRSN2, NOTCH3, MDK, PLEKHA4, NUCB1, PCDHGC3, STRN4, CABIN1, DGCR2, GLIS2, CTXN1, PTMS, EPHB3, VANGL2, SOX4, PACS2, B4GALT2, PWWP2B, NR2F6, MAP3K11,
TMEM250, WDTC1, ZNF205, FBH1, CEP170B, LTBP3, ZNF444, HES4, NCK2, PTPA, ABL1, PLD3, TSPAN9, ZFTA, BAHCC1, TRPM4, PBX2, CENPB, TAGLN, CIC, HYAL2, ZER1, TAB1, RUSF1, PIGQ,
ZNF710, DTNB, IRX3, GPRC5B, BCL9, PLEKHM2, MXD4, RHBDF1, NME4, GLYR1, CHPF, NCOR2, ZBTB45, IRF2BP1, ZNF618, EFS, LY6E, TBKBP1, NFIC, TAF6L, PSKH1, FKBP8, IRX5, ARHGEF25, MED25,
SMO, CDC42BPG, PI4KB, FBXO46, TBC1D10B, ZNF524, PYGO2, GAA, RNF31, MEX3A, PRSS8, AGAP3, NINL, IGSF8, RALGDS, RAB40C, SLC38A10, MAP3K6, ARHGEF10L, SLC2A4RG, IL34, PICK1, MGRN1, SCAP, DAB2IP,
ZSCAN18, NISCH, SH3PXD2B, CDK2AP1, B4GALNT4, ZNF316, DNAJB2, AGRN, LSR, HMG20B, MMP15, FZD1, C1RL, EYA2, SNAPC4, INAFM1, GRAMD1A, FASTK, NFATC4, BCL3, PPP1R26, PRRG2, IRX1, DVL3, MAN2B1,
CDC42EP4, ZNF787, PCBP4, EHMT2, LYNX1, MAZ, ENTPD6, COL6A2, SLC5A6, ARHGEF19, TMEM9, DLL1, RNF44, EMC10, RAB11FIP3, ZNF219, IRF3, TMEM214, WASH7P, CAMSAP3, TPM1, SHC2, MTA1, MOGS, STK35,
ZC3H7B, DMPK, FAM53B, NCKAP5L, PAK4, RING1, HDHD3, ZFP41, LOXL1, RERE, FAHD2CP, INPPL1, GRAMD4, OBSL1, TESK1, TAF6, FAAP100, SLC22A17, NDRG2, TMEM129, SBNO2, SAMD4B, RTL6, DNAL4, MED12,
CERS4, PRR36, SLC25A29, TMEM63B, FURIN, INTS1, SH3GL1, CITED4, ARSA, THBS3, ARHGEF17, LMF1, PPP1R12C, RAB43, PDXK, AIF1L, PLXNB1, MRAS, NECTIN2, SCRIB, WDR24, TEAD3, NT5DC2, ZNF282, GIT1,
HECTD3, PNKP, ROGDI, MACROH2A2, NACC1, ATP13A2, MEGF6, MTSS2, CPTP, GPSM1, PTPRF, ZNF213, TJP3, MFAP2, STK25, ZC3H4, IFT140, ZMIZ2, TP53I13, SSBP3, FLOT2, TUBA1A, COL6A1, NLGN2, TLE5,
CAPN15, SERTAD3, FOXP4, ZBED1, MIB2, SLC35E2B, PLXNB3, WDR81, GORASP1, SOX10, CRIP2, ADGRL1, CUL7, RFNG, RGL2, TP53I11, TCF7L1, ARHGEF11, TNRC18, GNA11, CLK2, SOX9, ZNF672, CTIF, HGSNAT
